Factor: STAT1 (signal transducer and activator of transcription 1)
Organism: Homo sapiens
Source: ChIP-Atlas target genes
Method: ChIP-seq peaks within 1 kb of the transcription start site, averaged over public experiments; at most 1,000 genes are listed

Genes ranked by mean peak score (1000):
IRF9, STAT3, PARP9, DTX3L, HLA-E, SMG1, STAT2, ICAM1, IRF1, TAP1, PSMB9, NLRC5, AIM2, STAT1, DDX23, NCOA7, BATF2, ANXA2R, NAPA, ZC3HAV1, MUC1, KIF2A, APOL6, WDR25, WARS1,
NUF2, ALPK1, C1S, ABCC11, PLSCR1, MVB12A, BST2, MITD1, CREBRF, NUCB1, CABLES2, ICE1, TRIM21, BCL6, MTRNR2L2, SPIDR, TMEM140, HELB, MTRNR2L8, NUP107, NOL10, IRF2, IFI16, SLC25A44, BRIX1,
COQ8B, TCAF2, UBR1, THPO, C1QTNF6, IPO8, ZNF302, GFM1, TARS1, CSF1, ZNF473, VRK3, RUNX1, RPS7, RBBP5, IFNAR2, HEMK2, GSTK1, BAZ2A, PSMD3, ZNF197, NME1-NME2, NME1, CCNL1, SP110,
ZNF223, B3GAT3, INTS12, GSTCD, PNPT1, HNRNPR, ADAR, TOP3B, TUT1, TOP1, SF3A3, C4B_2, C4B, IFI27, FRA10AC1, MED16, TRIP4, MSRB1, PSMB8, SBNO2, LTBR, LOC110384692, C4A, ERI1, SCAF11,
GTF3C3, MED23, STX16, SEMA4B, STOML1, PML, SPTBN1, IFI35, ZNF337, DMAP1, ZNF181, LAMP1, DRG2, PUS3, DDX25, GALK2, MORC3, UBFD1, EARS2, DCP1A, FAM227B, DTWD1, NMI, TMEM41A, ALKBH2,
SEC22B, MRPS31, ZBTB45, NUP153, CDIPT, MRPL44, MRPL21, IGHMBP2, PEX3, ADAT2, C1RL, OAS3, STEAP4, TMEM242, CASP7, RAD54L2, ITGB3BP, EFCAB7, TTC4, IPO4, SAR1B, DSTYK, RPL37, DDX60, SSBP1,
DPY19L4, EIF2D, SLX9, CFAP54, PARP14, MRPL39, HM13, INTS5, SOCS3, CMPK2, RAD51AP1, FERRY3, OPA1, USPL1, HMGB1, FAM228B, ALG10B, TEFM, COMMD2, AAR2, PRRG2, NOSIP, COX16, INO80, PYDC5,
DUS1L, ZAR1L, BRCA2, POLDIP3, NR1H2, MRPL40, HIRA, USP30, CDK5RAP1, LGALS3BP, RGPD2, RGPD1, WDR24, NDUFS3, KBTBD4, TACO1, TMEM222, NDUFAF1, MRPS18C, HELQ, MTF2, ELF2, SLC24A1, INTS14, SF3B6,
COPS2, TOR1AIP1, AP3S2, ZNF410, PSMF1, TATDN3, NSL1, NDST2, PLEKHM3, TSLIG3B, IFI6, IRF7, GCLM, SLC35A3, AURKAIP1, MTIF2, DHX8, PTK6, NOP16, HIGD2A, SELENOH, DCAF10, SEC13, LAMTOR5, COPS7B,
RPL38, RPL28, WDR74, CIITA, E2F4, DPP8, RPS20, WDR36, NUP54, MX1, C20orf141, SHISA5, ALG10, AQR, ISG15, UTP3, BPNT2, GTF2H2, DENND4A, SMG8, NDUFC2-KCTD14, NDUFC2, TTI2, KMT2A, SNAP47,
KANSL3, JMJD4, TSPAN10, NPLOC4, C17orf75, CTNNB1, CCNC, SP100, MRPL3, PPIP5K2, GIN1, SLC33A1, VPS25, GTF2H2C, SCYL3, BMS1, EIF4A3, GBA1, GTF2H2C_2, PARP2, CMTR1, DRC4, TAF1B, NRDC, PRPF4,
CDC26, XKR7, CD33, SNRPB, SNX17, GINS3, EIF2B4, IL6ST, NCBP3, MRPL1, DDX1, METTL9, CYP1B1, SECTM1, HERC6, PAFAH2, TSFM, TMPRSS3, DNAJC24, DCDC1, JRK, LRRC61, ACTR3C, RPS3A, ZNF165,
EDEM2, CIRBP, KLHL20, PCID2, CUL4A, KIAA0040, NDUFS7, ZMPSTE24, C12orf57, MRPS15, SNUPN, MKRN2, MNAT1, MBTPS2, DNAJC2, ATP6V0D1, CSTPP1, CD59, KDSR, H4C3, STX18, RPL29, BRF2, DPAGT1, KDM1A,
TRMU, TVP23B, SNRPE, LSG1, RAP1A, HSPE1-MOB4, HSPE1, HSPD1, ZSCAN22, EPSTI1, CCDC59, MRPL16, CYB5R4, H4C8, MAN2C1, RIGI, NR1H3, ACP2, MRPL28, NMNAT1, LZIC, SUGCT, MPLKIP, TMEM101, CRKL,
MAPKAPK3, CISH, CCAR2, WDR70, FAM133B, H4C12, TBPL1, ALKBH3, H4C11, TBC1D19, HUS1, RPL5, ZNF148, NOXA1, MAK16, EIF3F, UQCC6, ZNF770, INO80B, LRRC59, KAT6A, ETV7, SNRPD1, EIF1AD, BANF1,
CREM, GSDMD, SLC44A1, POLR3B, INO80C, NSA2, GFM2, BBS1, NBN, RUVBL1, PLAUR, TMEM167B, BTBD1, SLC39A3, PIGL, RRP15, PCBP2, ZNF408, ARHGAP1, SIRT4, VTA1, NMBR, CDC7, OAS2, COX7A2,
KRR1, NTAN1, CFAP298-TCP10L, CFAP298, NDUFA12, ARL14EP, WDR11, NKIRAS1, MRPS23, MTBP, MRPL13, TNFAIP1, IFT20, TSEN15, FOXJ3, SERPINB1, THAP12, GVQW3, NIBAN2, ATP5MC2, TAMM41, APOL2, THRAP3, ARIH1, THEM4,
CWC25, COPS4, ATXN7L2, CASP4, ATF6, COA6, XTBD1, OAS1, TRDMT1, GOSR1, MRPS5, HEATR1, ELP3, TBL1X, INPP5B, ZER1, IFT56, HIBCH, RNF6, EDC4, CRBN, CSTF2T, SLFN11, YBEY, MCM3AP,
FBXO22, SCAND1, TRIM25, ATXN2L, SMPD1, ASXL1, ANKRD46, BNIP1, ORAI1, HSPBAP1, TAB1, SCNM1, LYSMD1, DNAJC11, RPL27, ADPRS, B2M, DRAP1, C11orf68, FXN, BUD13, MRPS14, GTF2H4, KPNB1, GORASP2,
SNRPB2, UBB, TUBGCP3, TMEM68, TGS1, SECISBP2L, UCHL5, RO60, POLR2C, LAP3, MPHOSPH10, MCEE, RPTOR, NOL12, PROS1, IFT38, DDX18, PRPF18, TAP2, TRUB2, COQ4, PDCD6, FZD1, TYROBP, GARS1,
REXO4, POLR3E, LACTB, RBM3, DUS2, DDX28, EIF3G, VWA8, PUM3, TOB2, ZNF460, STAG1, CLASP1, PRMT5, HERC3, SLC30A6, RTEL1, BMF, MFF, ARPC3, ANXA7, YARS1, S100PBP, PIGBOS1, PIGB,
AARS2, ANKRD40, MRPS33, NPAS4, DNAJB4, USP18, ATR, TAS1R1, NOL9, SH2B1, PEX14, EEFSEC, TRIM34, ANAPC5, MAD2L1BP, DNAJB1, ACBD6, MRPS35, CPSF1, PYURF, PIGY, MTOR, HIKESHI, IFIT3, DPP9,
SRRM3, HIF1AN, EMC2, PLSCR4, INTS10, EXOSC9, TOMM22, HINT3, ATAD5, LSM5, SOD2, C10orf88, TRIP11, TRAF6, RAG1, C8orf33, CALM1, PXMP2, POLE, MRPL58, PHB2, TIGD1, EIF4E2, ZCCHC4, RINT1,
KCTD5, MED18, SNRPD3, GUCD1, MIIP, LONP2, DBF4B, TMEM267, TMEM248, NOTCH2NLC, SLC49A4, POLR1H, UBE2Q1, RPL6, CNTRL, GTPBP10, GTF2B, NDUFAF5, ESF1, RNF115, POLR3C, EIF2AK2, CCDC88A, NUP214, MAF1,
NOL11, NFKBIZ, ARHGEF1, PTPN11, PIKFYVE, ATP5MJ, PDE8A, CCT8, THOC1, ZNF326, MAFF, SMC6, GEN1, C18orf21, U2SURP, SLC35E2A, TBL3, PPP6C, LARS2, BAK1, DEK, NSFL1C, RBM28, MOB4, ABT1,
IFITM3, ZNF3, TTC32, PINX1, NOL7, MORN1, RNF121, LOC100133315, POLG, STOML2, NOTCH2, IFITM1, FEM1B, SLC35E2B, ANGEL1, CEP135, FAM167B, RUSF1, FRG1, RARS1, TSSC4, IFTAP, EXOC2, EIF2B5, MTMR9,
COMMD1, RANBP2, OSM, RBM45, HEXIM2, TRIM22, PEAK3, PPP3CB, C19orf12, MRPS34, EME2, ZC3H10, POLR3A, RBM42, CTSS, MRAS, CEP120, CEP162, MAGOHB, SLC39A13, RPLP0, SREK1IP1, CWC27, GOLGA3, SDSL,
MAPK1IP1L, UGGT1, DHX58, SPHK2, RPL18, DUSP12, CYBC1, LRRC37A3, CYRIB, SUPT7L, SLC4A1AP, EEF1A1, CCT4, DDX46, SMIM12, PARL, TGDS, GEMIN7, RFXANK, BORCS8, TXLNA, RTTN, EIF2B3, EEF1AKMT4-ECE2, EEF1AKMT4,
ALG3, RAB37, TOMM7, MRPS10, MED4, RPS15, NDUFB7, PNPLA4, RIF1, DR1, ZNF518A, CFAP410, VIRMA, ZNF23, NOTCH2NLA, EIF3E, PRDX1, ILF2, NOCT, TP53BP1, UBXN6, SASS6, SNX12, NDUFS4, RAB5IF,
HNRNPF, COPS8, CDC37L1, SLC50A1, NOL8, CENPP, C5, MTERF1, DDX59, FGR, ZC3H6, DPH7, HRH1, ZNF461, TRMT61B, BEST3, RPS2, ZNF579, MRPL12, ACTA2, EIF4A2, DARS1, TTC23, RRP8, ILK,
EEF2K, UBE2J2, ZC3HC1, ZNF212, SPATC1L, PIH1D2, NKAPD1, RAB7A, H4C9, FASTKD4, GDPGP1, CIB1, RBM43, LTN1, COG2, IRF2BP1, CALM2, MRPS2, PIERCE1, CNIH4, PDSS1, MYO18A, RBM47, FBXO4, IFNAR1,
CCZ1B, P2RY6, YJU2, OPA3, NLE1, EED, TEX261, R3HCC1, SDHAF3, KDM8, TMA16, GTF3C5, SCAMP1, ZNF609, ISY1-RAB43, ISY1, NCOA1, WSB1, DYNLT3, ICE2, CDC16, AMN1, OTUD7B, TBC1D13, CSDE1,
SACM1L, GOT2, VPS13B, PIK3C2A, USP32, TOMM5, RBM25, ARL8B, H4C4, SURF6, SMARCD2, SLC25A32, DCAF13, PPP4R3B, RAB27A, RBSN, CUTA, SIAH2, VAMP4, RAB18, TAF13, ITFG2, OGFOD2, GFUS, WRAP73,
C19orf53, SAAL1, KRT17, TRA2B, RPL11, CSTF1, CAPNS1, AURKA, NFE2L2, IBA57, JARID2, ZSCAN9, IL10RB, CCDC97, SNX19, LRRC47, KDM5A, GFI1B, CCDC77, ZSCAN30, PSMD1, TXNDC9, EIF5B, ZFP62, VPS72,
MCAT, NUS1, NOTCH2NLB, SRFBP1, B4GALT7, ATP5MF-PTCD1, ATP5MF, SEPHS2, PPP4R3A, CLTC, ENG, GCA, CASKIN2, CCDC9, SLC25A51, DNAJB12, YIPF2, TIMM29, NCOA5, CD83, NEK4, RPS24, MRPL48, EPRS1, API5,
RIPK1, NKAP, CGGBP1, ZKSCAN1, PSMA1, UTP25, TAF1D, BKGD, IFIT1, PPP6R1, TNPO1, PCOTH, MIPEP, RFC2, PSMD9, HPD, PPIL1, NFYB, WDR4, RPS26, STMP1, BIRC2, THUMPD1, PGK1, H4C15,
H4C14, SRSF11, SAMD4B, IFI44L, TBCK, NFAT5, AIMP1, FNTA, GTF2H3, EIF2B1, NUDT9, CIAO3, TNRC6B, BECN1, TMSB10, DDX19A, TIGD6, HMGXB3, SH3GL1, RPL22L1, TFEB, DPH5, EXOSC6, AGK, JOSD2,
POLR2J3, INKA2, DDX20, PCNX4, DNAJC25-GNG10, DNAJC25, DPY19L3, CYCS, RABGGTA, CARD8, NFYC, SEC14L1, UBE2Z, WDFY1, SIPA1L3, NAT10, ZNF391, HDAC7, MARF1, ZNF846, IFIH1, CDC73, PSMC1, CNEP1R1, ILF3,
TTC5, UBOX5, FASTKD5, DIDO1, POLR1F, LRRC40, NSUN4, PEMT, NUDT13, COMMD7, GTPBP2, COIL, NIP7, COG8, TCHP, SLC12A4, CDK12, NOC4L, DDX51, NECAP2, SEC61G, TAF3, ZNF594, AAAS, AGFG1,
ASB6, RWDD1, UBXN1, MARCHF7, NNMT, H4C2, TMEM170A, RPS27A, CLHC1, DDX60L, ATG101, TBC1D22A, KNL1, MRM3, LOC101928764, GLOD4, STXBP3, PSMG3, UEVLD, TCEA2, NSUN6, ZNF24, CNDP2, SMARCD1, CPPED1
